# chr14 12314153 12315075

Organism: Gallus gallus
Source: miEAA, miRBase Cluster precursor

microRNAs (2):
gga-mir-1564, gga-mir-1763
